Organism: Homo sapiens
Source: Harmonizome dataset TISSUES Text-mining Tissue Protein Expression Evidence Scores
Set type: tissue
Association: protein-tissue associations from automated text-mining of biomedical literature
Measurement: association by text-mining

Genes (45):
- PDCD4 (programmed cell death 4)
- EREG (epiregulin)
- FGF7 (fibroblast growth factor 7)
- FLG (filaggrin)
- KIR2DL3 (killer cell immunoglobulin like receptor, two Ig domains and long cytoplasmic tail 3)
- KIR2DL1 (killer cell immunoglobulin like receptor, two Ig domains and long cytoplasmic tail 1)
- CASP14 (caspase 14)
- IVL (involucrin)
- TNFRSF11B (TNF receptor superfamily member 11b)
- MIR21 (microRNA 21)
- KRT4 (keratin 4)
- IL1A (interleukin 1 alpha)
- HEXB (hexosaminidase subunit beta)
- KRT16 (keratin 16)
- SERPINB3 (serpin family B member 3)
- FGFR2 (fibroblast growth factor receptor 2)
- PTEN (phosphatase and tensin homolog)
- KRT1 (keratin 1)
- EGFR (epidermal growth factor receptor)
- KRT10 (keratin 10)
- SLPI (secretory leukocyte peptidase inhibitor)
- TNC (tenascin C)
- HEXA (hexosaminidase subunit alpha)
- MMP3 (matrix metallopeptidase 3)
- BMP6 (bone morphogenetic protein 6)
- GAPDH (glyceraldehyde-3-phosphate dehydrogenase)
- TNS1 (tensin 1)
- MMP9 (matrix metallopeptidase 9)
- JUN (Jun proto-oncogene, AP-1 transcription factor subunit)
- ANXA2 (annexin A2)
- AREG (amphiregulin)
- ERBB4 (erb-b2 receptor tyrosine kinase 4)
- HMGA2 (high mobility group AT-hook 2)
- MKI67 (marker of proliferation Ki-67)
- F8 (coagulation factor VIII)
- TNFSF11 (TNF superfamily member 11)
- MMP8 (matrix metallopeptidase 8)
- CTSK (cathepsin K)
- CTSL (cathepsin L)
- KRT5 (keratin 5)
- KRT14 (keratin 14)
- CD68 (CD68 molecule)
- STAT3 (signal transducer and activator of transcription 3)
- HBEGF (heparin binding EGF like growth factor)
- ERBB3 (erb-b2 receptor tyrosine kinase 3)

Set: cholesteatoma tissue
A benign condition involving an expanding mass of cholesterol crystals and keratinised skin in the middle ear space of unknown cause. Symptoms of hearing loss, ear fullness and pain are common. (BRENDA Tissue and Enzyme Source Ontology, BTO_0003446)
